Gene set: buphthalmos
Species: Homo sapiens
Database: Harmonizome dataset HPO Gene-Disease Associations
Description: OMIM mapping confirmed by DO. [LS]. (Human Disease Ontology, DOID_11211)
Link: http://compbio.charite.de/hpoweb/showterm?id=HP:0000557
Set type: phenotype
Association: gene-phenotype associations by mapping disease genes to disease phenotypes
Measurement: association by data aggregation

Genes (12):
AKT1, ATOH7, CYP1B1, FGFR2, GNAQ, OCRL, POMGNT1, POMT1, POMT2, PTEN, PXDN, TWIST1
